Myoclonic Epilepsy, Adolescent
Homo sapiens, DisGeNET, curated associations

UMLS: C4552768
Class: Disease or Syndrome

Associated genes (4):
- CACNB4 (calcium voltage-gated channel auxiliary subunit beta 4): score 0.30; CTD; 1 papers
- GABRA1 (gamma-aminobutyric acid type A receptor subunit alpha1): score 0.30; CTD; 0 papers
- JRK (Jrk helix-turn-helix protein): score 0.30; CTD; 1 papers
- EFHC1 (EF-hand domain containing 1): score 0.30; CTD; 0 papers
